Cyclic pyranopterin monophosphate synthase (MOCS1)
Therapeutic Target Database, clinical trial target

Gene: MOCS1
Synonyms: Molybdenum cofactor synthesis-step 1 protein A-B (414-636); Molybdenum cofactor biosynthesis protein 1 (414-636); MOCS1 (414-636); MIG11 (414-636); Cell migration-inducing gene 11 protein (414-636)
Function: MOCS1A catalyzes the cyclization of GTP to (8S)-3',8-cyclo-7,8-dihydroguanosine 5'-triphosphate and MOCS1B catalyzes the subsequent conversion of (8S)-3',8-cyclo-7,8-dihydroguanosine 5'-triphosphate to cPMP. Isoform MOCS1A and isoform MOCS1B probably form a complex that catalyzes the conversion of 5'-GTP to cyclic pyranopterin monophosphate (cPMP).

Drugs by highest clinical status
Phase 2/3: ALXN1101 (modulator)
